Organism: Rattus norvegicus
Source: Gene Ontology annotations
Aspect: molecular function
Evidence codes: IBA biological aspect of ancestor; IDA direct assay; IEA electronic annotation; ISO sequence orthology

Genes annotated directly (6):
- Acy1: enables, IDA PMID:11012679; IDA PMID:14644550; IEA; IBA; 1 more
- Acy3: enables, IBA; IEA; ISO
- Cat (catalase): enables, IEA; ISO
- Faah (fatty acid amide hydrolase): enables, IEA
- Pm20d1 (peptidase M20 domain containing 1): enables, IEA
- Pter (phosphotriesterase related): enables, IEA

GO term: aminoacylase activity
Catalysis of the reaction: an N-acyl-L-amino acid + H2O = a carboxylate + an L-amino acid.
Identifier: GO:0004046
Parent terms: is a hydrolase activity, acting on carbon-nitrogen (but not peptide) bonds, in linear amides
